# 46,XY gonadal dysgenesis with minifascicular neuropathy

Organism: Homo sapiens
Source: Rat Genome Database disease ontology annotations
Evidence codes: EXP inferred from experiment; IAGP association of genotype and phenotype

A gonadal dysgenesis that characterized by minifascicular neuropathy and that has material basis in mutation in the desert hedgehog gene (DHH).

Genes annotated directly (1):
- DHH (desert hedgehog signaling molecule): EXP from CTD; IAGP from ClinVar; IAGP from OMIM; 1 more

Identifier: DOID:0051055
Synonyms: 46,XY Partial Gonadal Dysgenesis, with Minifascicular Neuropathy; GDMN
Parent terms: is a polyneuropathy; is a 46,XY complete gonadal dysgenesis
